Organism: Homo sapiens
Source: DisGeNET, all sources
Class: Disease or Syndrome

Score 0.3 or more (4):
CCND2 PIK3R2 AKT3 PIK3CA

Score below 0.1, mostly text-mined (2):
- MCC (MCC regulator of Wnt signaling pathway)
- NSD1 (nuclear receptor binding SET domain protein 1)

Disease: Megalanecephaly Polymicrogyria-Polydactyly Hydrocephalus Syndrome
UMLS: C1863924
